# cathelicidin

Organism: Homo sapiens
Source: Harmonizome dataset GeneRIF Biological Term Annotations
Set type: biological term
Association: gene-biological term associations from literature-supported statements describing functions of genes
Measurement: association by literature curation

Genes (25):
CAMP, CD14, CREB1, CREM, CYBB, CYP24A1, DEFB103A, DEFB4A, GAPDH, IFNA1, IL17A, IL31, JUN, LTB4R, LYN, NCOA3, NR1H4, PF4, PGC, PPARG, TLR2, TLR9, TNF, TPSAB1, VDR
